axolemma (GO:0030673)
Rattus norvegicus, miEAA, GO Annotations indirect mature

microRNAs (3):
- rno-miR-150-5p
- rno-miR-290
- rno-miR-342-3p
